Gene set: topological
Species: Homo sapiens
Database: Harmonizome dataset GeneRIF Biological Term Annotations
Set type: biological term
Association: gene-biological term associations from literature-supported statements describing functions of genes
Measurement: association by literature curation

Genes (22):
- IFNG (interferon gamma)
- PDC (phosducin)
- CDKN1B (cyclin dependent kinase inhibitor 1B)
- SLC7A11 (solute carrier family 7 member 11)
- TERF2 (telomeric repeat binding factor 2)
- XBP1 (X-box binding protein 1)
- GTF2H4 (general transcription factor IIH subunit 4)
- GSK3B (glycogen synthase kinase 3 beta)
- HTR3A (5-hydroxytryptamine receptor 3A)
- PPIP5K2 (diphosphoinositol pentakisphosphate kinase 2)
- CYP2D6 (cytochrome P450 family 2 subfamily D member 6 (gene/pseudogene))
- ACTB (actin beta)
- TNF (tumor necrosis factor)
- NUP107 (nucleoporin 107)
- ATM (ATM serine/threonine kinase)
- SUB1 (SUB1 regulator of transcription)
- BEST1 (bestrophin 1)
- DNM1 (dynamin 1)
- NUP133 (nucleoporin 133)
- IL1B (interleukin 1 beta)
- CRP (C-reactive protein)
- SLC38A4 (solute carrier family 38 member 4)
